Organism: Homo sapiens
Source: Enrichr library lncHUB lncRNA Co-Expression
Set type: genes whose expression correlates most with the named gene across public RNA-seq samples
Resource: https://amp.pharm.mssm.edu/lnchub/

Genes (100):
AGR3, ANGEL2, ANKRD30A, AR, ASH1L, ATOSA, AUTS2, BMPR1B, BTRC, C1orf21, C5AR2, CCDC125, CELSR1, CLDN25, CLEC3A, CLMN, COG2, COG7, COMMD3-BMI1, CT62, CYP4X1, CYP4Z1, DCAF10, DCDC1, DEGS2,
DENND1B, DNAAF11, DNAJC1, DUX4, ELP2, ESR1, EVL, FAM241A, FGD3, FOXA1, GATA3, GFRA1, GREB1L, IRX2, IRX2-DT, ITPRID2, KCNJ3, KDM4B, LMX1B, MAPKAPK2, MLPH, MRPS30, MRTFB, NAT1, NBPF10,
NBPF14, NBPF19, NBPF4, NBPF6, NEK10, NOSTRIN, NPY5R, NUCB2, NVL, OR13G1, OR4K15, PCM1, PKIB, POTEC, POTED, PPM1J, PSD3, PTPRT, RAB30, RABEP1, RALGPS2, RCOR3, REPS2, RGS22, SAMD15,
SCUBE2, SCYL3, SH3BGRL, SIDT1, SLC39A6, SLC4A7, SPOPL, ST8SIA6, STH, SUSD3, SYT9, TBC1D9, TMEM25, TPRG1, TRAF5, TRPS1, TTC6, USP14, XBP1, ZNF385D, ZNF43, ZNF552, ZNF587B, ZNF75A, ZNF814

Gene list: LINC01238
